Phenotype: Striatal T2 hyperintensity
Species: Homo sapiens
Database: Human Phenotype Ontology gene annotations
Description: Abnormally bright T2 signal from the striatum on brain magnetic resonance imaging.
Identifier: HP:0031206
Parent terms: is a Focal T2 hyperintense basal ganglia lesion; is a Abnormal corpus striatum morphology

Genes with this phenotype in their diseases (2):
- PDE10A (phosphodiesterase 10A): Childhood-onset benign chorea with striatal involvement (ORPHA:494541, frequent)
- MECR (mitochondrial trans-2-enoyl-CoA reductase): MEPAN syndrome (ORPHA:508093, very frequent)
